Gene set: regulation of RNA polymerase II transcriptional preinitiation complex assembly (GO:0045898)
Species: Caenorhabditis elegans
Database: WormEnrichr library Coexpression Predicted GO Biological Process 2018
Set type: genes predicted for the term from their co-expression with genes already linked to it

Genes (160):
abi-1, acl-3, act-2, air-1, aos-1, app-1, ari-1.4, asb-1, asfl-1, atx-3, bath-41, bath-42, C04B4.2, C17G10.1, cas-2, cdc-25.1, cdc-48.1, cdc-48.2, cdc-7, cdk-1, ced-2, cgh-1, chin-1, cpb-1, cpb-3,
cpna-3, cutc-1, cyb-2.1, cyb-2.2, czw-1, daf-18, daf-41, dhhc-6, drp-1, dvc-1, ect-2, edc-3, eif-2A, elli-1, erl-1, exo-3, F44E7.4, F52B5.2, fem-2, fem-3, fsn-1, gla-3, gld-3, gpd-1, gpd-4,
gtf-2H2C, gtf-2H3, him-3, his-74, hop-1, hpr-17, hrpk-1, htp-1, hxk-1, ife-3, ima-1, ima-2, immt-2, inx-14, inx-22, K12D12.5, mans-4, marc-3, meg-1, meg-2, meg-4, metl-1, mex-1, mex-5, mex-6,
mre-11, mut-7, nasp-2, npp-19, npp-22, npp-9, nse-4, ntl-2.2, oma-2, ooc-3, pam-1, par-5, pas-1, pas-2, pas-4, pas-5, pas-6, pas-7, pbs-2, pbs-3, pbs-4, pbs-5, pbs-6, pbs-7, pfn-1,
pgap-1, pgm-3, pie-1, plk-1, plk-2, pold-1, pos-1, puf-3, puf-5, puf-6, rad-51, ran-1, ran-3, ran-4, rcor-1, rga-3, rnp-8, rpn-1, rpn-10, rpn-11, rpn-13, rpn-2, rpn-3, rpn-5, rpn-7,
rpn-8, rpn-9, rpt-1, rpt-2, rpt-3, rpt-4, rpt-5, samp-1, sdha-2, sep-1, snpc-1.2, spn-4, sqv-7, srdf-3, sucl-2, sun-1, swah-1, T09F3.2, tbc-2, tbp-1, tdpt-1, uba-1, ubc-9, ufd-3, usip-1,
vps-26, vps-39, wago-4, wee-1.3, zif-1, zipt-1, zipt-7.1, zwl-1, zyg-11, zyg-12
